# vacuole organization

Organism: Saccharomyces cerevisiae S288C
Source: Gene Ontology annotations
Aspect: biological process
Evidence codes: IBA biological aspect of ancestor; IEA electronic annotation; IGI genetic interaction; IMP mutant phenotype

A process that is carried out at the cellular level which results in the assembly, arrangement of constituent parts, or disassembly of a vacuole.

Genes annotated directly (14):
- VPS45 (Vps45p): involved in, IMP PMID:9650782
- NEO1 (aminophospholipid-translocating P4-type ATPase NEO1): involved in, IMP PMID:15314152
- VAM6 (Vam6p): involved in, IMP PMID:9111041
- SFK1 (Sfk1p): involved in, IGI with STT4 PMID:12015967
- VPS33 (tethering complex ATP-binding subunit VPS33): involved in, IMP PMID:2183024
- VPS16 (tethering complex subunit VPS16): involved in, IMP PMID:9362071; IEA
- YOP1 (Yop1p): involved in, IMP PMID:32432369
- GVP36 (Gvp36p): involved in, IMP PMID:18156177
- VMA3 (H(+)-transporting V0 sector ATPase subunit c): involved in, IMP PMID:2145283
- VPS41 (Vps41p): involved in, IMP PMID:9111041
- VPS1 (dynamin-like GTPase VPS1): involved in, IEA
- CLN3 (cyclin CLN3): involved in, IMP PMID:14573462
- ENV9 (Env9p): involved in, IMP PMID:21912603
- ENV11 (Env11p): involved in, IMP PMID:21912603

Genes annotated directly: involved in, IBA (4):
PEP5, FAB1, PEP3, VPS4

Further genes annotated to more specific terms (79):
- SHP1 (protein phosphatase regulator SHP1)
- PHB1 (prohibitin subunit PHB1)
- ATG27 (Atg27p)
- KIN4 (putative serine/threonine protein kinase KIN4)
- FRK1 (protein kinase FRK1)
- IVY1 (Ivy1p)
- MYO2 (myosin 2)
- YCF1 (ATP-binding cassette glutathione S-conjugate transporter YCF1)
- VTC4 (Vtc4p)
- ATG1 (serine/threonine protein kinase ATG1)
- ATG8 (ubiquitin-like protein ATG8)
- CMR2 (Cmr2p)
- VPS21 (Rab family GTPase VPS21)
- TRX1 (thioredoxin TRX1)
- ATG7 (Atg7p)
- VPS30 (beclin 1)
- VAC7 (Vac7p)
- PEP12 (SNAP receptor PEP12)
- VTC3 (vacuolar transporter chaperone)
- ATG45 (Atg45p)
- YPT7 (Rab family GTPase YPT7)
- ATG11 (autophagy protein ATG11)
- PHB2 (prohibitin subunit PHB2)
- VPS15 (ubiquitin-binding serine/threonine protein kinase VPS15)
- YPT1 (Rab family GTPase YPT1)
- YPT6 (Rab family GTPase YPT6)
- ATG36 (Atg36p)
- ATG23 (Atg23p)
- ATG12 (Atg12p)
- ATG41 (Atg41p)
- YHR138C (uncharacterized protein)
- PAH1 (phosphatidate phosphatase PAH1)
- TRS33 (Trs33p)
- VTC1 (Vtc1p)
- ATG21 (Atg21p)
- ATG18 (phosphoinositide binding protein ATG18)
- SEC17 (alpha-soluble NSF attachment protein SEC17)
- VAM3 (SNAP receptor VAM3)
- VTC2 (vacuolar transporter chaperone)
- CLA4 (serine/threonine protein kinase CLA4)
- OPT2 (Opt2p)
- ARL1 (Arf family GTPase ARL1)
- TRX2 (thioredoxin TRX2)
- ACT1 (actin)
- ATG16 (Atg16p)
- SWF1 (palmitoyltransferase SWF1)
- VPS34 (phosphatidylinositol 3-kinase VPS34)
- VPS9 (guanine nucleotide exchange factor VPS9)
- BPT1 (ATP-binding cassette bilirubin transporter BPT1)
- EMC6 (Emc6p)
- ATG3 (Atg3p)
- VPS3 (CORVET complex subunit VPS3)
- PFA3 (palmitoyltransferase PFA3)
- SEC7 (Arf family guanine nucleotide exchange factor SEC7)
- ATG9 (autophagy protein ATG9)
- ATG4 (cysteine protease ATG4)
- ATG5 (Atg5p)
- VAC8 (protein anchor VAC8)
- VAM10 (Vam10p)
- NYV1 (Nyv1p)
- VAM7 (Vam7p)
- ATG2 (Atg2p)
- TRS85 (Trs85p)
- ATG29 (Atg29p)
- SEC18 (AAA family ATPase SEC18)
- VAC17 (Vac17p)
- YKT6 (palmitoyltransferase YKT6)
- NCE102 (Nce102p)
- VTI1 (v-SNARE protein VTI1)
- CMD1 (calmodulin)
- PEP7 (phosphatidylinositol-3-phosphate binding protein)
- STE20 (mitogen-activated protein kinase kinase kinase kinase STE20)
- ATG13 (serine/threonine protein kinase regulatory subunit ATG13)
- HSV2 (phosphatidylinositol-3,5-bisphosphate binding protein HSV2)
- ATG32 (mitophagy protein ATG32)
- PBI2 (Pbi2p)
- ATG31 (Atg31p)
- PHO80 (Pho80p)
- ATG17 (protein kinase regulatory subunit ATG17)

Identifier: GO:0007033
Synonyms: vacuole organisation
Parent terms: is a organelle organization
Child terms with annotated genes: vacuole inheritance (19); vacuole fusion (35); autophagosome organization (43)
